Organism: Homo sapiens
Source: Harmonizome dataset GO Cellular Component Annotations 2015 (part 1 of 3)
Set type: cellular component

Genes (8589):
A1CF, A3GALT2, AAAS, AAK1, AARS2, AASS, AATF, ABAT, ABCA1, ABCA10, ABCA12, ABCA13, ABCA2, ABCA3, ABCA4, ABCA5, ABCA6, ABCA7, ABCA9, ABCB6, ABCB7, ABCB8, ABCB9, ABCC12, ABCC6,
ABCD1, ABCD2, ABCD3, ABCD4, ABCE1, ABCF1, ABCG1, ABCG2, ABHD10, ABHD11, ABHD14B, ABHD5, ABHD6, ABI1, ABI2, ABL1, ABL2, ABLIM1, ABLIM2, ABRA, ABRAXAS1, ABT1, ABTB1, ABTB2, ACAA1,
ACAA2, ACACA, ACACB, ACAD10, ACAD11, ACAD9, ACADL, ACADM, ACADS, ACADSB, ACADVL, ACAT1, ACAT2, ACBD3, ACBD5, ACD, ACE, ACER1, ACER2, ACHE, ACIN1, ACKR1, ACKR2, ACKR3, ACKR4,
ACLY, ACO1, ACO2, ACOD1, ACOT13, ACOT2, ACOT4, ACOT7, ACOT8, ACOT9, ACOX1, ACOX2, ACOX3, ACOXL, ACP2, ACP3, ACP5, ACP6, ACR, ACRBP, ACRV1, ACSBG1, ACSBG2, ACSF2, ACSF3,
ACSL1, ACSL3, ACSL4, ACSL5, ACSL6, ACSM2A, ACSM2B, ACSM6, ACSS2, ACSS3, ACTA1, ACTA2, ACTB, ACTBL2, ACTG1, ACTG2, ACTL6A, ACTL6B, ACTL7A, ACTL7B, ACTL8, ACTL9, ACTN1, ACTN2, ACTN4,
ACTR1A, ACTR1B, ACTR2, ACTR3, ACTR5, ACTR6, ACTR8, ACTRT1, ACTRT2, ACTRT3, ACYP2, ADA, ADAD1, ADAM10, ADAM12, ADAM15, ADAM17, ADAM8, ADAMTS1, ADAMTS9, ADAP1, ADAR, ADARB1, ADARB2, ADCK1,
ADCK2, ADCK5, ADCY1, ADCY10, ADCYAP1R1, ADD1, ADD2, ADD3, ADGRF5, ADH5, ADHFE1, ADI1, ADIG, ADIPOQ, ADIRF, ADNP, ADNP2, ADO, ADORA1, ADORA3, ADPGK, ADRA1A, ADRA1B, ADRA2C, ADRB1,
ADRB2, ADRB3, AEBP1, AEN, AFAP1, AFAP1L1, AFF3, AFF4, AFG1L, AFG2A, AFG3L2, AFMID, AFTPH, AGA, AGAP2, AGAP3, AGBL2, AGBL4, AGBL5, AGFG1, AGK, AGL, AGMAT, AGMO, AGO1,
AGO2, AGO3, AGO4, AGPAT1, AGPAT2, AGPAT3, AGPAT5, AGPS, AGR2, AGTPBP1, AGTRAP, AGXT, AGXT2, AHCTF1, AHCY, AHCYL1, AHI1, AHNAK, AHNAK2, AHR, AHSA1, AICDA, AIF1, AIF1L, AIFM1,
AIFM2, AIFM3, AIM2, AIMP1, AIMP2, AIPL1, AIRE, AJUBA, AK3, AK6, AK7, AK9, AKAP1, AKAP10, AKAP11, AKAP12, AKAP13, AKAP17A, AKAP3, AKAP4, AKAP6, AKAP7, AKAP8, AKAP8L, AKAP9,
AKIRIN1, AKIRIN2, AKNA, AKR1B10, AKR1C3, AKR7A2, AKT1, AKT2, AKT3, AKTIP, ALAD, ALAS1, ALAS2, ALB, ALDH18A1, ALDH1B1, ALDH1L1, ALDH1L2, ALDH3A1, ALDH3A2, ALDH5A1, ALDH6A1, ALDH7A1, ALDH9A1, ALDOA,
ALDOC, ALG1, ALG12, ALG1L1P, ALG2, ALG9, ALKBH1, ALKBH2, ALKBH3, ALKBH4, ALKBH5, ALKBH6, ALKBH8, ALMS1, ALOX15, ALOX15B, ALOX5AP, ALPK3, ALS2, ALS2CL, ALX1, ALX3, ALX4, ALYREF, AMACR,
AMBP, AMBRA1, AMDHD2, AMER1, AMFR, AMIGO2, AMN, AMOT, AMOTL1, AMOTL2, AMPH, AMT, ANAPC11, ANAPC4, ANAPC5, ANAPC7, ANG, ANGPT2, ANGPTL6, ANHX, ANK1, ANK2, ANK3, ANKAR, ANKFY1,
ANKRA2, ANKRD1, ANKRD11, ANKRD13A, ANKRD13B, ANKRD13C, ANKRD13D, ANKRD17, ANKRD2, ANKRD23, ANKRD26, ANKRD27, ANKRD30A, ANKRD33, ANKRD34B, ANKRD37, ANKRD42, ANKRD49, ANKRD50, ANKRD54, ANKRD6, ANKRD7, ANLN, ANO7, ANP32A,
ANP32B, ANP32E, ANPEP, ANXA1, ANXA10, ANXA11, ANXA2, ANXA3, ANXA4, ANXA6, ANXA7, AOC1, AOC3, AOPEP, AP1AR, AP1G1, AP1G2, AP1M2, AP2A2, AP2B1, AP2M1, AP3B1, AP3B2, AP3D1, AP3M1,
AP3M2, AP3S1, AP3S2, AP4B1, AP4E1, AP4M1, AP4S1, AP5M1, AP5S1, AP5Z1, APAF1, APBA1, APBB1, APBB1IP, APBB2, APBB3, APC, APC2, APCS, APEX1, APEX2, APH1A, APH1B, API5, APLF,
APLP1, APLP2, APOA1, APOA2, APOB, APOBEC3B, APOBEC3C, APOBEC3F, APOBEC3G, APOBEC3H, APOC1, APOC2, APOC3, APOD, APOE, APOO, APP, APPBP2, APPL1, APPL2, APTX, AQP1, AQP11, AQP2, AQP5,
AQP8, AQP9, AQR, AR, ARAP1, ARAP3, ARB2A, ARC, ARCN1, AREG, AREL1, ARF4, ARF5, ARF6, ARFGAP2, ARFGAP3, ARFGEF1, ARFGEF2, ARFGEF3, ARFRP1, ARG1, ARG2, ARGFX, ARGLU1, ARHGAP19,
ARHGAP21, ARHGAP22, ARHGAP24, ARHGAP26, ARHGAP30, ARHGAP32, ARHGAP35, ARHGAP39, ARHGAP4, ARHGAP44, ARHGAP6, ARHGDIA, ARHGDIB, ARHGDIG, ARHGEF10, ARHGEF2, ARHGEF25, ARID1A, ARID3A, ARID3B, ARID3C, ARID4A, ARID4B, ARID5A, ARID5B,
ARIH2, ARL1, ARL14, ARL2, ARL2BP, ARL3, ARL4A, ARL4C, ARL4D, ARL6IP4, ARL6IP5, ARMC1, ARMC10, ARMC12, ARMC3, ARMC7, ARMS2, ARNT, ARNT2, ARPC1A, ARPC1B, ARPC2, ARPC3, ARPC5, ARRB1,
ARRB2, ARRDC1, ARRDC2, ARRDC3, ARRDC4, ARSA, ARSB, ARSD, ARSG, ARX, AS3MT, ASAH2, ASB10, ASB9, ASCC3, ASCL1, ASCL2, ASCL3, ASCL4, ASF1A, ASH1L, ASH2L, ASPA, ASPH, ASPM,
ASPNAT, ASPSCR1, ASRGL1, ASS1, ASTL, ASTN1, ASTN2, ASXL3, ASZ1, ATAD1, ATAD2B, ATAD3A, ATAD5, ATAT1, ATCAY, ATE1, ATF1, ATF2, ATF3, ATF4, ATF6, ATF6B, ATF7, ATF7IP, ATF7IP2,
ATG13, ATG14, ATG16L1, ATG2A, ATG2B, ATG5, ATG9A, ATG9B, ATIC, ATL1, ATL2, ATL3, ATM, ATMIN, ATN1, ATOH1, ATOH7, ATOH8, ATOSB, ATP10A, ATP10B, ATP10D, ATP11A, ATP11B, ATP11C,
ATP13A2, ATP1A1, ATP1A2, ATP1A3, ATP1B3, ATP2A1, ATP2A2, ATP2A3, ATP2B1, ATP2B2, ATP2B3, ATP2C1, ATP5F1A, ATP5F1B, ATP5F1C, ATP5F1D, ATP5IF1, ATP5MC1, ATP5ME, ATP5MF, ATP5MG, ATP5PB, ATP5PD, ATP5PF, ATP5PO,
ATP6V0A1, ATP6V0A2, ATP6V0A4, ATP6V0D1, ATP6V0D2, ATP6V1A, ATP6V1B2, ATP6V1C1, ATP6V1D, ATP6V1E1, ATP6V1E2, ATP6V1G2, ATP7A, ATP7B, ATP8A1, ATP8A2, ATP8B1, ATP8B2, ATP8B3, ATP8B4, ATP9A, ATP9B, ATPAF1, ATPAF2, ATR,
ATRIP, ATRX, ATXN1, ATXN1L, ATXN2, ATXN2L, ATXN3, ATXN7, AUH, AUNIP, AURKA, AURKAIP1, AURKB, AURKC, AVIL, AVL9, AVP, AVPR1A, AVPR1B, AVPR2, AXIN1, AXIN2, AZGP1, AZIN1, AZIN2,
AZU1, B2M, B3GALNT2, B3GALT5, B3GAT3, B3GNT1, B4GALT1, B4GALT3, B4GALT7, B9D1, B9D2, BAAT, BABAM1, BABAM2, BACE1, BACE2, BACH1, BACH2, BAD, BAG1, BAG4, BAG5, BAG6, BAIAP2, BAIAP2L1,
BAK1, BANF1, BANF2, BAP1, BARD1, BARHL1, BARX1, BARX2, BASP1, BATF, BATF2, BATF3, BAX, BAZ1A, BAZ1B, BAZ2A, BAZ2B, BBC3, BBOX1, BBS1, BBS4, BBS7, BCAP31, BCAR1, BCAS2,
BCAS3, BCAT1, BCAT2, BCCIP, BCDIN3D, BCKDHA, BCKDHB, BCKDK, BCL10, BCL11B, BCL2, BCL2L1, BCL2L10, BCL2L12, BCL2L13, BCL2L14, BCL2L15, BCL3, BCL6, BCL6B, BCL9, BCL9L, BCLAF1, BCLAF3, BCO2,
BCOR, BCS1L, BDH1, BDH2, BDKRB1, BDKRB2, BDNF, BDP1, BECN1, BEND5, BEND6, BET1, BET1L, BEX1, BEX2, BEX3, BEX4, BFAR, BFSP1, BGLAP, BGN, BHLHA15, BHLHA9, BHLHE22, BHLHE23,
BHLHE40, BHLHE41, BICD1, BICD2, BICDL1, BID, BIN1, BIN2, BIRC2, BIRC3, BIRC5, BIRC6, BIRC7, BIRC8, BIVM, BKGD, BLID, BLM, BLMH, BLOC1S2, BLOC1S3, BLOC1S5, BLOC1S6, BLTP1, BLZF1,
BMAL1, BMAL2, BMERB1, BMF, BMP1, BMS1, BNC1, BNC2, BNIP1, BNIP2, BNIP3, BNIP3L, BNIPL, BOD1, BOD1L2, BOK, BOLA1, BPHL, BPNT2, BPTF, BRAF, BRAT1, BRCA1, BRCA2, BRCC3,
BRD1, BRD2, BRD3, BRD4, BRD7, BRD8, BRDT, BRI3BP, BRINP3, BRIP1, BRIX1, BRK1, BRMS1, BRPF1, BRSK1, BRSK2, BRWD1, BRWD3, BSG, BSN, BST2, BSX, BTAF1, BTBD1, BTBD10,
BTBD2, BTBD3, BTBD6, BTBD7, BTD, BTF3, BTG1, BTK, BTN3A3, BUB1, BUB1B, BUB3, BUD13, BUD23, BUD31, BYSL, C10orf90, C11orf24, C14orf119, C15orf62, C16orf46, C16orf78, C19orf12, C19orf33, C1D,
C1orf174, C1orf210, C1orf52, C1QBP, C2CD2, C2CD3, C2CD4A, C2CD4B, C2orf42, C5AR1, C5orf63, C6orf136, C6orf89, C9orf72, CA4, CA5A, CA5B, CA9, CABLES1, CABP1, CABP2, CABYR, CACNA1A, CACNA1S, CACNA2D1,
CACNB1, CACTIN, CAD, CADM1, CALB1, CALB2, CALCA, CALCOCO1, CALCOCO2, CALCRL, CALD1, CALML6, CALR, CALU, CALY, CAMK1, CAMK1D, CAMK2A, CAMK2D, CAMK2N2, CAMK4, CAMKK1, CAMKK2, CAMKMT, CAMLG,
CAMP, CAMSAP2, CAMSAP3, CAMTA1, CAMTA2, CAND1, CAND2, CANX, CAP1, CAPG, CAPN10, CAPN11, CAPN2, CAPN3, CAPN8, CAPRIN1, CAPRIN2, CAPS, CAPZA1, CAPZA2, CAPZA3, CAPZB, CARD19, CARD8, CARF,
CARHSP1, CARM1, CARMIL1, CARTPT, CASK, CASP12, CASP14, CASP2, CASP3, CASP4, CASP7, CASP8, CASP8AP2, CASP9, CASQ1, CASQ2, CASS4, CASZ1, CAT, CATIP, CATSPER3, CATSPER4, CAV1, CAV2, CAV3,
CAVIN1, CBFA2T2, CBFA2T3, CBFB, CBL, CBLC, CBLIF, CBLN3, CBX1, CBX2, CBX3, CBX4, CBX5, CBX6, CBX7, CBX8, CBY1, CBY2, CC2D1A, CC2D1B, CC2D2A, CCAR2, CCDC106, CCDC110, CCDC136,
CCDC137, CCDC14, CCDC15, CCDC154, CCDC22, CCDC28B, CCDC3, CCDC39, CCDC47, CCDC51, CCDC59, CCDC6, CCDC61, CCDC62, CCDC77, CCDC78, CCDC8, CCDC85B, CCDC86, CCDC88A, CCDC89, CCDC90B, CCDC91, CCDC92, CCDC93,
CCHCR1, CCIN, CCL2, CCN2, CCN3, CCNA1, CCNA2, CCNB1, CCNB2, CCND1, CCND2, CCND3, CCNDBP1, CCNE1, CCNF, CCNG1, CCNH, CCNJ, CCNJL, CCNK, CCNL1, CCNL2, CCNT1, CCNT2, CCNY,
CCP110, CCR5, CCS, CCSAP, CCSER2, CCT3, CCT4, CCT5, CCT6A, CCT7, CCT8, CD164, CD1E, CD207, CD2AP, CD2BP2, CD320, CD34, CD36, CD38, CD4, CD40, CD44, CD46, CD63,
CD74, CD79A, CD79B, CD86, CD93, CDAN1, CDC14A, CDC14B, CDC16, CDC20, CDC25B, CDC25C, CDC27, CDC34, CDC42, CDC42BPB, CDC42EP1, CDC42EP2, CDC42EP3, CDC42EP4, CDC42EP5, CDC42SE1, CDC42SE2, CDC45, CDC50A,
CDC5L, CDC6, CDC7, CDC73, CDCA2, CDCA4, CDCA5, CDCA7, CDCA7L, CDCA8, CDH1, CDIP1, CDIPT, CDK1, CDK11A, CDK11B, CDK12, CDK13, CDK14, CDK16, CDK2, CDK20, CDK2AP1, CDK4, CDK5,
CDK5R1, CDK5RAP2, CDK5RAP3, CDK6, CDK7, CDK8, CDK9, CDKAL1, CDKL1, CDKL2, CDKL3, CDKL5, CDKN1A, CDKN1B, CDKN1C, CDKN2A, CDKN2AIP, CDKN2B, CDKN2C, CDKN2D, CDS1, CDS2, CDT1, CDV3, CDX1,
CDX2, CDX4, CDYL, CDYL2, CEBPA, CEBPB, CEBPD, CEBPG, CEBPZ, CECR2, CELF1, CELF2, CELF3, CELF4, CELF5, CELF6, CEMIP, CENPA, CENPB, CENPBD1P, CENPC, CENPE, CENPF, CENPH, CENPI,
CENPK, CENPM, CENPN, CENPO, CENPQ, CENPT, CENPU, CENPV, CENPW, CEP104, CEP112, CEP120, CEP126, CEP128, CEP131, CEP135, CEP152, CEP162, CEP164, CEP170, CEP19, CEP20, CEP250, CEP290, CEP295,
CEP350, CEP41, CEP43, CEP44, CEP55, CEP57, CEP63, CEP68, CEP70, CEP72, CEP76, CEP78, CEP83, CEP85, CEP85L, CEP89, CEP95, CEP97, CERK, CERKL, CERS1, CERS2, CERS3, CERS4, CERS5,
CERS6, CERT1, CES2, CETN1, CETN2, CETN3, CFAP20, CFAP221, CFAP298, CFAP36, CFAP45, CFAP46, CFAP68, CFAP74, CFAP91, CFDP1, CFI, CFL1, CFL2, CFTR, CGGBP1, CGRRF1, CHAC1, CHAF1B, CHAMP1,
CHAT, CHCHD1, CHCHD10, CHCHD2, CHCHD3, CHCHD4, CHCHD6, CHD1, CHD1L, CHD2, CHD3, CHD4, CHD5, CHD7, CHD8, CHD9, CHEK1, CHEK2, CHFR, CHGA, CHGB, CHI3L1, CHIC1, CHIC2, CHID1,
CHIT1, CHMP1A, CHMP2B, CHMP4A, CHMP4B, CHMP5, CHP1, CHP2, CHPT1, CHST10, CHST11, CHST2, CHST4, CHST5, CHST6, CHTOP, CHUK, CIAO2B, CIAPIN1, CIART, CIB1, CIC, CIDEA, CIDEB, CIDEC,
CILK1, CIMAP3, CIMIP2A, CIMIP2C, CINP, CIPC, CIRBP, CIRSR, CISD1, CISD2, CISD3, CIT, CITED1, CITED2, CITED4, CIZ1, CKAP2, CKAP2L, CKAP4, CKAP5, CKB, CKMT2, CLASP1, CLASP2, CLASRP,
CLCC1, CLCN3, CLCN7, CLDN14, CLDN19, CLDN8, CLEC2D, CLGN, CLIC1, CLIC2, CLIC3, CLIC4, CLIC5, CLINT1, CLIP1, CLIP3, CLK1, CLK2, CLK3, CLK4, CLN3, CLN5, CLN6, CLN8, CLNS1A,
CLOCK, CLP1, CLPB, CLPP, CLPX, CLSTN1, CLTA, CLTB, CLTC, CLTCL1, CLU, CLVS1, CLVS2, CLYBL, CMAS, CMC1, CMC2, CMC4, CMIP, CMPK1, CMPK2, CMTM8, CMTR1, CMTR2, CNBP,
CNIH4, CNKSR2, CNN1, CNN2, CNN3, CNOT1, CNOT10, CNOT11, CNOT12, CNOT2, CNOT3, CNOT4, CNOT6, CNOT6L, CNOT7, CNOT8, CNOT9, CNP, CNPY2, CNR1, CNST, CNTLN, CNTNAP2, CNTRL, CNTROB,
COA1, COA3, COA4, COA5, COA6, COA8, COG1, COG3, COG5, COG7, COIL, COL1A1, COL26A1, COL4A2, COL8A1, COMMD1, COMMD10, COMMD3, COMMD4, COMMD5, COMMD6, COMMD7, COMMD8, COMMD9, COMT,
COMTD1, COP1, COPB1, COPE, COPRS, COPS3, COPS4, COPS5, COPS8, COPZ2, COQ3, COQ4, COQ5, COQ6, COQ7, COQ8A, COQ9, CORO1A, CORO1B, CORO1C, CORO2A, CORO2B, CORO6, COTL1, COX10,
COX11, COX14, COX15, COX17, COX20, COX4I1, COX5B, COX6B1, COX6C, COX7A1, COX7C, COX8C, COXFA4, COXFA4L3, CPA3, CPAP, CPE, CPEB1, CPEB2, CPEB3, CPEB4, CPED1, CPLX2, CPOX, CPQ,
CPS1, CPSF6, CPSF7, CPT1A, CPT1B, CPT2, CPTP, CRABP2, CRACR2A, CRADD, CRAMP1, CRAT, CRBN, CRCP, CREB1, CREB3, CREB3L1, CREB3L2, CREB3L3, CREB3L4, CREB5, CREBBP, CREBL2, CREBRF, CREBZF,
CREG2, CRELD2, CREM, CRHBP, CRHR1, CRHR2, CRIPAK, CRIPT, CRIPTO, CRISP1, CRISP3, CRISPLD2, CRK, CRKL, CRMP1, CROCC, CROT, CRTAP, CRTC1, CRX, CRY1, CRY2, CRYAB, CRYBA1, CRYGB,
CRYGC, CRYGD, CRYL1, CRYM, CRYZ, CS, CSDC2, CSDE1, CSE1L, CSKMT, CSNK1A1, CSNK1A1L, CSNK1D, CSNK1G1, CSNK1G2, CSNK1G3, CSNK2A1, CSNK2A2, CSNK2B, CSPG5, CSPP1, CSRNP1, CSRNP2, CSRNP3, CSRP1,
CSRP2, CSRP3, CST11, CSTA, CSTB, CSTF1, CSTF2, CSTF2T, CSTF3, CT83, CTAG2, CTBP1, CTBP2, CTBS, CTC1, CTCF, CTCFL, CTDP1, CTDSP1, CTDSPL, CTH, CTLA4, CTNNA1, CTNNA2, CTNNA3,
CTNNAL1, CTNNB1, CTNNBIP1, CTNNBL1, CTNND1, CTNND2, CTNS, CTPS2, CTSA, CTSB, CTSC, CTSD, CTSE, CTSF, CTSG, CTSH, CTSL, CTSO, CTSS, CTSV, CTSZ, CTTN, CTTNBP2, CTTNBP2NL, CTU1,
CTU2, CUBN, CUL5, CUL7, CUTC, CUX1, CUX2, CWC15, CWC22, CXADR, CXCL14, CXCR2, CXCR4, CXXC1, CYB5R1, CYB5R2, CYB5R3, CYB5R4, CYB5R5, CYBA, CYBB, CYC1, CYCS, CYLC1, CYLC2,
CYLD, CYP11A1, CYP11B1, CYP11B2, CYP17A1, CYP19A1, CYP1A1, CYP1A2, CYP1B1, CYP27B1, CYP2A13, CYP2A6, CYP2A7, CYP2B6, CYP2C18, CYP2C19, CYP2C8, CYP2C9, CYP2D6, CYP2E1, CYP2F1, CYP2J2, CYP2R1, CYP2S1, CYP2U1,
CYP2W1, CYP39A1, CYP3A4, CYP3A5, CYP46A1, CYP4A11, CYP4F12, CYP4F2, CYP51A1, CYP7A1, CYP8B1, CYTH1, CYTH2, CYTH3, CYTH4, CYTIP, D2HGDH, DAB2, DAB2IP, DACH1, DACH2, DACT2, DAG1, DAO, DAOA,
DAP3, DAPK1, DAPK2, DAPK3, DARS2, DAXX, DAZ1, DAZ2, DAZ3, DAZ4, DAZAP2, DAZL, DBF4B, DBI, DBN1, DBNL, DBP, DBR1, DBT, DBX1, DBX2, DCAF1, DCAF12, DCAF13, DCAF17,
DCAF5, DCAF6, DCAF8, DCAKD, DCANP1, DCK, DCLK2, DCLK3, DCLRE1A, DCLRE1B, DCLRE1C, DCP1A, DCP1B, DCP2, DCPS, DCT, DCTN1, DCTN2, DCTN3, DCTN4, DCTN5, DCTN6, DCUN1D4, DCX, DCXR,
DDAH1, DDAH2, DDB1, DDC, DDHD2, DDI2, DDIAS, DDIT3, DDIT4, DDN, DDO, DDOST, DDRGK1, DDX1, DDX11, DDX17, DDX18, DDX20, DDX21, DDX23, DDX24, DDX25, DDX27, DDX28, DDX31,
DDX39A, DDX39B, DDX3X, DDX3Y, DDX4, DDX41, DDX42, DDX46, DDX47, DDX5, DDX50, DDX51, DDX52, DDX53, DDX54, DDX56, DDX59, DDX6, DDX60, DEAF1, DECR1, DECR2, DEDD, DEDD2, DEF6,
DEFA5, DEGS1, DEK, DELE1, DENND1A, DENND1B, DENND1C, DENND2A, DENND4A, DENND4B, DENND4C, DENND5A, DENND6A, DENND6B, DEPDC1, DEPP1, DERA, DERL1, DERL2, DESI1, DET1, DEUP1, DFFA, DFFB, DGAT2,
DGCR6L, DGCR8, DGKG, DGKH, DGKI, DGKQ, DGKZ, DGLUCY, DGUOK, DHCR24, DHCR7, DHFR2, DHODH, DHRS1, DHRS2, DHRS4, DHTKD1, DHX15, DHX16, DHX29, DHX30, DHX32, DHX33, DHX34, DHX36,
DHX37, DHX38, DHX57, DHX8, DHX9, DIABLO, DIAPH1, DIAPH2, DIAPH3, DICER1, DIDO1, DIMT1, DIP2A, DIP2B, DIP2C, DIS3, DIS3L, DIS3L2, DISC1, DISP3, DKC1, DLAT, DLC1, DLD, DLG1,
DLG4, DLGAP5, DLL1, DLST, DLX1, DLX2, DLX3, DLX4, DLX6, DMAP1, DMBX1, DMC1, DMD, DMP1, DMRT1, DMRT2, DMRT3, DMRTA1, DMRTA2, DMRTB1, DMRTC2, DMTF1, DMTN, DMXL2, DNA2,
DNAAF1, DNAAF4, DNAH9, DNAI1, DNAJA1, DNAJA3, DNAJB1, DNAJB11, DNAJB2, DNAJB5, DNAJB6, DNAJB8, DNAJB9, DNAJC1, DNAJC10, DNAJC14, DNAJC17, DNAJC19, DNAJC2, DNAJC21, DNAJC24, DNAJC27, DNAJC3, DNAJC30, DNAJC4,
DNAJC5, DNAJC7, DNAJC9, DNASE1, DNASE1L1, DNASE1L2, DNASE1L3, DNASE2, DNASE2B, DND1, DNER, DNLZ, DNM1L, DNM2, DNM3, DNMBP, DNMT1, DNMT3A, DNMT3B, DNMT3L, DNPEP, DNPH1, DNTTIP1, DNTTIP2, DOC2A,
DOC2B, DOCK1, DOCK2, DOCK4, DOK1, DONSON, DOT1L, DPAGT1, DPCD, DPEP1, DPF2, DPH1, DPH3, DPM1, DPM3, DPP4, DPP7, DPP9, DPPA2, DPPA3, DPPA4, DPRX, DPY19L2, DPY30, DPYSL2,
DPYSL3, DR1, DRAM1, DRAM2, DRAP1, DRC1, DRC4, DRD1, DRD2, DRD3, DRG2, DRGX, DROSHA, DRP2, DSC2, DSE, DSN1, DSP, DST, DSTN, DTD1, DTHD1, DTL, DTNBP1, DTX1,
DTX3L, DTYMK, DUS2, DUSP1, DUSP10, DUSP11, DUSP12, DUSP16, DUSP18, DUSP2, DUSP21, DUSP22, DUSP23, DUSP26, DUSP3, DUSP4, DUSP5, DUSP8, DUSP9, DUT, DUX1, DUX3, DUX4L4, DUXA, DVL1,
DVL2, DYM, DYNAP, DYNC1H1, DYNC1I1, DYNC1I2, DYNC1LI1, DYNC1LI2, DYNC2H1, DYNC2I2, DYNLL1, DYNLL2, DYNLRB1, DYNLT1, DYNLT3, DYNLT4, DYRK1A, DYRK1B, DYRK2, DYRK3, DYRK4, DYSF, DZIP1, DZIP1L, E2F1,
E2F3, E2F5, E2F6, E2F7, E2F8, E4F1, EAPP, EARS2, EBAG9, EBF1, EBF2, EBF3, EBF4, EBNA1BP2, EBP, EBPL, ECE1, ECH1, ECHDC2, ECHDC3, ECHS1, ECI1, ECI2, ECPAS, ECRG4,
ECSIT, ECT2, EDA, EDC3, EDC4, EDEM1, EDF1, EDN1, EDRF1, EEA1, EED, EEF1A1, EEF1A2, EEF1B2, EEF1D, EEF1E1, EEF1G, EEF2, EEFSEC, EFCAB13, EFCAB6, EFHC1, EFNB1, EGFR, EGLN1,
EGLN2, EGLN3, EGR1, EGR2, EGR3, EGR4, EHD1, EHD2, EHD3, EHD4, EHF, EHHADH, EHMT1, EHMT2, EI24, EID1, EID2B, EID3, EIF1, EIF1AD, EIF2AK2, EIF2AK3, EIF2AK4, EIF2B5, EIF2D,
EIF2S1, EIF2S2, EIF2S3, EIF3A, EIF3E, EIF3G, EIF3K, EIF4A1, EIF4E, EIF4ENIF1, EIF5, EIF5A, EIF5B, EIF6, ELAC1, ELAC2, ELANE, ELAPOR1, ELAVL1, ELF1, ELF2, ELF3, ELF5, ELK1, ELK3,
ELL2, ELL3, ELMO1, ELMO2, ELMO3, ELMOD1, ELMOD2, ELMOD3, ELOA, ELOA2, ELOA3BP, ELOA3DP, ELOF1, ELOVL1, ELOVL2, ELOVL3, ELOVL4, ELOVL5, ELOVL6, ELOVL7, ELP1, ELP3, ELP5, EMC2, EMC8,
EMD, EME1, EME2, EMG1, EMID1, EML2, EML4, EMP2, EMX1, EMX2, EN1, EN2, ENC1, ENDOG, ENDOV, ENKD1, ENO1, ENOPH1, ENOSF1, ENPEP, ENPP7, ENTPD4, ENTPD5, ENTR1, EOMES,
EP300, EPB41, EPB41L1, EPB41L2, EPB41L3, EPB41L4A, EPB41L4B, EPB41L5, EPB42, EPC1, EPDR1, EPHA3, EPHA4, EPHA5, EPHX2, EPM2AIP1, EPN1, EPN2, EPN3, EPPK1, EPS15, EPS15L1, EQTN, ERAL1, ERAP1,
ERBB2, ERBB4, ERBIN, ERC2, ERCC2, ERCC3, ERCC4, ERCC5, ERCC6, ERCC6L, ERCC6L2, ERCC8, ERF, ERG, ERG28, ERGIC1, ERGIC2, ERGIC3, ERI1, ERI2, ERI3, ERLIN1, ERLIN2, ERMAP, ERMN,
ERN1, ERO1A, ERO1B, ERP27, ERP29, ERP44, ERRFI1, ESCO2, ESD, ESF1, ESPL1, ESR1, ESR2, ESRP1, ESRP2, ESRRA, ESRRB, ESS2, ESX1, ETF1, ETFA, ETFB, ETFRF1, ETHE1, ETNPPL,
ETS1, ETS2, ETV1, ETV2, ETV3, ETV3L, ETV4, ETV5, ETV6, ETV7, EVA1A, EVC2, EVI5, EVL, EVPL, EVX1, EWSR1, EXD2, EXD3, EXO1, EXO5, EXOC2, EXOC3L1, EXOC8, EXOG,
EXOSC1, EXOSC10, EXOSC2, EXOSC3, EXOSC4, EXOSC5, EXOSC6, EXOSC7, EXOSC8, EXOSC9, EXT1, EXT2, EXTL2, EXTL3, EYA1, EYA2, EYA3, EYA4, EZH2, EZR, F11R, F2R, F2RL1, F5, FA2H,
FAAH, FAAP100, FAAP20, FAAP24, FABP4, FABP7, FABP9, FADS1, FAF1, FAF2, FAHD1, FAM107A, FAM110B, FAM111A, FAM120B, FAM161A, FAM162A, FAM170A, FAM193B, FAM209A, FAM209B, FAM20A, FAM20B, FAM20C, FAM220A,
FAM32A, FAM3C, FAM50A, FAM50B, FAM53A, FAM76B, FAM81B, FAM9A, FAM9C, FAN1, FANCA, FANCC, FANCD2, FANCE, FANCG, FANCI, FAR1, FAR2, FARP1, FARP2, FAS, FASLG, FASN, FASTK, FASTKD1,
FASTKD2, FASTKD3, FASTKD4, FASTKD5, FAT1, FAT2, FATE1, FBF1, FBH1, FBL, FBP2, FBXL14, FBXL21P, FBXL3, FBXL7, FBXO11, FBXO2, FBXO22, FBXO25, FBXO32, FBXO38, FBXO43, FBXO5, FBXO7, FBXO8,
FBXW11, FBXW7, FBXW8, FCF1, FCHO1, FCHO2, FCRLB, FDFT1, FDPS, FDX1, FDXR, FECH, FEM1B, FEN1, FER, FERD3L, FERMT2, FERMT3, FES, FEV, FEZ1, FEZF1, FEZF2, FFAR4, FGA,
FGB, FGD1, FGD2, FGD3, FGD4, FGD5, FGD6, FGF1, FGF10, FGF12, FGF13, FGF14, FGF18, FGF2, FGF22, FGF3, FGF4, FGF7, FGFR1, FGFR2, FGFR3, FGFR4, FGFRL1, FGG, FGR,
FH, FHIT, FHL1, FHL2, FHL3, FHL5, FHOD1, FIBIN, FIBP, FIG4, FIGLA, FIGN, FIGNL1, FILIP1, FILIP1L, FIS1, FITM2, FIZ1, FKBP15, FKBP2, FKBP3, FKBP4, FKBP9, FKRP, FKTN,
FLCN, FLG, FLG2, FLI1, FLNA, FLNB, FLNC, FLOT1, FLOT2, FLT1, FLT3, FLT4, FLVCR1, FMN1, FMN2, FMNL1, FMO3, FMR1, FMR1NB, FN1, FNBP1, FNBP1L, FNDC3A, FNDC4, FNDC5,
FNDC8, FOLR1, FOS, FOSB, FOSL1, FOSL2, FOXA1, FOXA2, FOXA3, FOXB1, FOXB2, FOXC1, FOXC2, FOXD1, FOXD2, FOXD4, FOXD4L1, FOXD4L3, FOXD4L4, FOXD4L5, FOXD4L6, FOXE1, FOXE3, FOXF1, FOXF2,
FOXG1, FOXH1, FOXI1, FOXI2, FOXI3, FOXJ1, FOXJ2, FOXJ3, FOXK1, FOXK2, FOXL1, FOXL2, FOXN1, FOXN2, FOXN3, FOXN4, FOXO1, FOXO3, FOXO4, FOXP1, FOXP2, FOXP3, FOXP4, FOXQ1, FOXR1,
FOXR2, FOXRED1, FOXS1, FPGS, FPR1, FRA10AC1, FRG1, FRG2, FRG2B, FRG2C, FRK, FRMD1, FRMD3, FRMD4A, FRMD4B, FRMD5, FRMD6, FRMD7, FRMD8, FRMPD1, FRMPD2, FRMPD3, FRMPD4, FRS2, FSCN1,
FSCN2, FSCN3, FSD1, FST, FSTL3, FTCD, FTH1, FTMT, FTO, FTSJ3, FUBP1, FUBP3, FUCA1, FUCA2, FUNDC2, FURIN, FUS, FUT1, FUT2, FUT4, FUT5, FUT6, FUT7, FUT8, FUT9,
FUZ, FXN, FXR1, FXR2, FXYD2, FYB1, FYCO1, FYN, FYRD1, FZD8, G0S2, G2E3, G3BP1, G6PD, GAA, GABARAP, GABARAPL1, GABARAPL2, GABPA, GABPB1, GABPB2, GADD45A, GADD45B, GADD45G, GADD45GIP1,
GAK, GAL, GALC, GALNT1, GALNT15, GALNT2, GALNT3, GALNT6, GALT, GAN, GANAB, GAPDH, GAPDHS, GAPVD1, GAR1, GARIN3, GARIN4, GARS1, GAS2L1, GAS2L2, GAS2L3, GASK1B, GATA1, GATA3, GATA4,
GATA5, GATA6, GATAD1, GATAD2A, GATB, GATC, GBA2, GBF1, GBP2, GBP4, GBP5, GBX1, GBX2, GCAT, GCC1, GCC2, GCDH, GCFC2, GCGR, GCH1, GCHFR, GCK, GCKR, GCM1, GCM2,
GCN1, GCNA, GCNT1, GCSH, GDAP1, GDI1, GDI2, GDPD2, GEM, GEMIN2, GEMIN4, GEMIN5, GEMIN7, GEMIN8, GEN1, GET1, GET3, GFER, GFI1, GFI1B, GFRA3, GGA1, GGA2, GGA3, GGH,
GGN, GGNBP2, GHDC, GHRHR, GIMAP2, GIMAP5, GIMAP7, GIMAP8, GINS1, GIPC1, GJA1, GJB2, GK, GKAP1, GKN1, GLA, GLB1, GLB1L, GLB1L2, GLB1L3, GLCE, GLDC, GLG1, GLI1, GLI3,
GLI4, GLIPR1L1, GLIS1, GLIS2, GLIS3, GLMP, GLOD4, GLRA1, GLRX, GLRX2, GLRX5, GLS, GLS2, GLUD1, GLUD2, GLUL, GLYAT, GLYATL1, GLYATL2, GLYATL3, GLYCTK, GLYR1, GM2A, GMEB1, GMEB2,
GMNC, GMNN, GMPPB, GNA13, GNAI1, GNAI2, GNAI3, GNAT3, GNAZ, GNB5, GNL1, GNL2, GNL3, GNL3L, GNPAT, GNPDA2, GNPNAT1, GNPTAB, GNPTG, GOLGA1, GOLGA2, GOLGA3, GOLGA4, GOLGA5, GOLGA6A,
GOLGA6B, GOLGA6C, GOLGA6D, GOLGA8H, GOLGA8J, GOLGA8M, GOLGA8N, GOLGA8O, GOLGA8R, GOLGB1, GOLIM4, GOLM1, GOLM2, GOLPH3, GOLT1B, GON4L, GOPC, GORAB, GORASP1, GORASP2, GOSR1, GOSR2, GOT1, GOT2, GPAT2,
GPAT3, GPAT4, GPBP1, GPBP1L1, GPC1, GPC2, GPC4, GPC6, GPD1, GPER1, GPHN, GPLD1, GPN1, GPNMB, GPR107, GPR143, GPR161, GPRASP3, GPRC5A, GPRC5B, GPRC5C, GPS1, GPSM1, GPX1, GPX4,
GPX7, GRAP2, GRB14, GRB2, GRB7, GRHL1, GRHL2, GRHL3, GRIA1, GRIA2, GRIK4, GRIK5, GRIN1, GRIN2A, GRIN2B, GRINA, GRIP1, GRIPAP1, GRK5, GRM1, GRM4, GRN, GRPEL1, GRPEL2, GRSF1,
GRWD1, GSAP, GSC, GSC2, GSDMC, GSK3B, GSN, GSTK1, GSTM2, GSTM3, GSTP1, GSTZ1, GSX1, GSX2, GTF2B, GTF2E1, GTF2E2, GTF2F1, GTF2F2, GTF2H5, GTF2I, GTF2IRD1, GTF2IRD2, GTF2IRD2B, GTF3A,
GTF3C1, GTPBP10, GTPBP2, GTPBP3, GTPBP4, GTPBP8, GUCY1B1, GUSB, GYPC, GYS2, GZF1, GZMA, GZMB, GZMH, H1-0, H1-10, H1-2, H1-4, H1-6, H1-7, H1-8, H2AB1, H2AC1, H2AC12, H2AC14,
H2AC20, H2AC21, H2AC6, H2AC7, H2AJ, H2AX, H2AZ1, H2AZ2, H2BC1, H2BC11, H2BC12, H2BC13, H2BC14, H2BC15, H2BC17, H2BC18, H2BC21, H2BC26, H2BC3, H2BC5, H2BC9, H3-4, H4C7, HABP4, HACD2,
HACD3, HACD4, HACE1, HACL1, HADH, HADHA, HADHB, HAND1, HAO1, HAO2, HAP1, HARBI1, HASPIN, HAT1, HAUS1, HAUS2, HAUS3, HAUS4, HAUS5, HAUS6, HAUS7, HAUS8, HAX1, HCCS, HCFC1

Gene set: intracellular organelle
Organized structure of distinctive morphology and function, occurring within the cell. Includes the nucleus, mitochondria, plastids, vacuoles, vesicles, ribosomes and the cytoskeleton. Excludes the plasma membrane. (Gene Ontology, GO_0043229)
Link: http://amigo.geneontology.org/amigo/term/GO:0043229
